Organism: Rattus norvegicus
Source: Rat Genome Database disease ontology annotations
Evidence codes: ISO sequence orthology

Genes annotated directly (1):
- Shmt2 (serine hydroxymethyltransferase 2): ISO from OMIM; ISO from ClinVar PMID:25741868

Disease: neurodevelopmental disorder with cardiomyopathy, spasticity, and brain abnormalities
An mitochondrial metabolism disease characterized by global neurodevelopmental delay, severely impaired intellectual development, poor overall growth, spasticity of the lower limbs resulting in gait difficulties, and progressive hypertrophic cardiomyopathy or cardiac developmental anomalies that has material basis in homozygous or compound heterozygous mutation in the SHMT2 gene on chromosome 12q13.3.
Identifier: DOID:0070543
Synonyms: NEDCASB; SHMT2-RELATED CONDITION
Parent terms: is a cardiomyopathy; is a autosomal recessive disease; is a mitochondrial metabolism disease; is a Neurodevelopmental Disorders; is a Muscle Spasticity; is a amino acid metabolic disorder
